# Abnormal Visual Evoked Potential MP:0010748

Organism: Mus musculus
Source: Enrichr library MGI Mammalian Phenotype Level 4 2024
Set type: genes associated with a phenotype
Resource: http://www.informatics.jax.org/

Genes (11):
- Enkd1 (enkurin domain containing 1)
- Cntnap1 (contactin associated protein-like 1)
- Opa1 (OPA1, mitochondrial dynamin like GTPase)
- Cdkl5 (cyclin dependent kinase like 5)
- Hapln2 (hyaluronan and proteoglycan link protein 2)
- Cldn11 (claudin 11)
- Foxg1 (forkhead box G1)
- Olfm2 (olfactomedin 2)
- Csf1 (colony stimulating factor 1 (macrophage))
- Tenm2 (teneurin transmembrane protein 2)
- Optn (optineurin)
